G protein-coupled receptor dimeric complex
Gallus gallus, Gene Ontology annotations

A protein complex that contains two G protein-coupled receptors.

Identifier: GO:0038037
Synonyms: G-protein coupled receptor dimer; G-protein coupled receptor dimeric complex; GPCR dimer
Parent terms: is a G protein-coupled receptor complex
Child terms with annotated genes: G protein-coupled receptor homodimeric complex (1); G protein-coupled receptor heterodimeric complex (2); G protein-coupled GABA receptor complex (1); adrenomedullin receptor complex (1)
Aspect: cellular component
Evidence codes: IEA electronic annotation

Genes annotated directly (2):
- GRM1 (glutamate metabotropic receptor 1): part of, IEA
- TAS1R3 (taste 1 receptor member 3): part of, IEA

Further genes annotated to more specific terms (3):
GABBR2, GPR156, RAMP3
